Acromesomelia
Homo sapiens, Human Phenotype Ontology gene annotations

Small hands and feet.

Identifier: HP:0003086
Parent terms: is a Mesomelia

Genes with this phenotype in their diseases (8):
- GDF5 (growth differentiation factor 5): acromesomelic dysplasia 2A (OMIM:200700, 1/1); acromesomelic dysplasia, Hunter-Thompson type (OMIM:201250); Acromesomelic dysplasia, Hunter-Thompson type (ORPHA:968, very frequent)
- KIF15 (kinesin family member 15): 21q22.11q22.12 microdeletion syndrome (ORPHA:261323, occasional)
- NGLY1 (N-glycanase 1): Alacrimia-choreoathetosis-liver dysfunction syndrome (ORPHA:404454, occasional)
- NPR2 (natriuretic peptide receptor 2): acromesomelic dysplasia 1, Maroteaux type (OMIM:602875, 9/9); Acromesomelic dysplasia, Maroteaux type (ORPHA:40, frequent)
- PTBP1 (polypyrimidine tract binding protein 1): STAD syndrome (OMIM:621495, 1/23)
- RAC1 (Rac family small GTPase 1): Microcephaly-corpus callosum and cerebellar vermis hypoplasia-facial dysmorphism-intellectual disability syndrome (ORPHA:500159, occasional)
- SLC6A1 (solute carrier family 6 member 1): Proximal 3p25.3 microdeletion syndrome (ORPHA:435638, occasional)
- SLC6A11 (solute carrier family 6 member 11): Proximal 3p25.3 microdeletion syndrome (ORPHA:435638, occasional)
